sterol homeostasis (GO:0055092)
Drosophila melanogaster, FlyEnrichr library GO Biological Process 2018

Set type: genes annotated to a Gene Ontology biological process

Genes (12):
Akt, EcR, gig, GstE14, Hr96, InR, mag, Npc2a, Rheb, sit, SNF4Agamma, Tsc1
